negative regulation of cytoplasmic mRNA processing body assembly
Xenopus laevis, Gene Ontology annotations

Any process that decreases the rate, frequency, or extent of the aggregation, arrangement and bonding together of proteins and RNA molecules to form a cytoplasmic mRNA processing body.

Identifier: GO:0010607
Parent terms: is a regulation of cytoplasmic mRNA processing body assembly; is a negative regulation of organelle assembly
Regulates: negatively regulates P-body assembly
Aspect: biological process
Evidence codes: IDA direct assay; TAS traceable author statement

Genes annotated directly (2):
- patl1.L (protein associated with topoisomerase II homolog 1 L homeolog): acts upstream of or within, IDA PMID:20826699
- patl2.L (protein associated with topoisomerase II homolog 2 L homeolog): acts upstream of or within, TAS PMID:20826699
